Class switched plasmablast, Peripheral blood
Homo sapiens, CellMarker 2.0

Papers: Differential DNA Damage Response of Peripheral Blood Lymphocyte Populations. Frontiers in immunology 2021 (PMID 34594342)
Tissue: Peripheral blood
Condition: normal

Marker genes (3):
- CD19 (CD19 molecule): experiment (PMID 34594342)
- CD38 (CD38 molecule): experiment (PMID 34594342)
- CD27 (CD27 molecule): experiment (PMID 34594342)
